DACH2 (dachshund family transcription factor 2)
Homo sapiens, ChEA3 tissue library, liver

Content: genes co-expressed with the factor in samples of this tissue

Co-expressed genes (300):
VAT1L, CORIN, TBX5, PIANP, LTBP2, COL1A1, PALLD, PEA15, SEPTIN11, GAS6, CTHRC1, ZNF469, TRBV5-8, MAP1A, C14orf132, SOCS5, F2RL2, FRMD6, PPM1AP1, SMIM43, NALF1, LRRC17, RGMB, PRSS12, BDKRB2,
LOXL1, TWSG1, COL12A1, GALNT5, DNAI3, PDE5A, C11orf87, LRRN4CL, RP11-64K10.1, ACTG2, FOXL1, NTM, ALDH1L2, GDF5, PXDN, TRHDE, LPAR1, TBX2, GPSM1, CHRM2, EHD2, PCDH18, FOXD1, EPHB2, CHN1,
SIX1, EDIL3, SYNC, ABCC1, UCHL1, FGF5, SYT11, FAM131B, CACNG7, TPM2, KITLG, SMAD3, GREM1, FZD6, FMN1, PLPPR4, RP11-178C3.8, GLI2, PAMR1, COL6A1, TENM4, PAPPA, COL5A2, CDKN1A, CLIP3,
AC006987.4, MDGA1, LTBP1, MTCL3, TAGLN, TWIST2, HOXB5, RP11-579D7.8, FAIM2, ANO4, GLT8D2, SHANK1, TNFRSF19, PRKCA, NES, ITGA2, TSPAN5, MYLK, TMEM35A, MAMDC2, LOXL2, ADGRB2, TMEM237, GJA3, PARVA,
TIMP2, ADAM19, PCDHGA11, NID2, ATP6V0CP3, FMN2, TMEM130, DDR2, FZD7, AC008522.1, CORO2B, ADAMTS14, SIX4, FSTL1, CSDC2, UACA, SV2A, MICAL2, AC006987.6, BDKRB1, TAGLN3, TRIM62, TMTC1, SCN9A, MARCHF4,
CKAP4, CAMK1G, ARMC9, KCNH1, LRP1, MYL9, DCTN1, PCDHGC3, CEND1, POPDC3, SH3PXD2A, DKK3, PCDHGA12, EMILIN1, PCDHGA4, GRIK2, EYA4, PCDHGB7, LAYN, KIRREL3, FOXF1, FAP, DSEL, SHC1, BDNF,
FZD2, TRAM2, ARID5B, ADAM9, SLC20A1, RP11-1236K1.8, AFAP1, SHC3, PCDHGB3, EFEMP2, TUBA1A, LZTS1, KIF3A, RP11-404P21.8, KCNK2, ZSCAN31, CLUHP10, NRK, RTN4, CNTNAP1, GPC1, WNT5B, PCDHGB5, ANXA5, H1-9P,
HRH1, ADGRA2, GPX8, NXPE3, RP11-598D12.4, F2R, RP11-356M17.1, GNA12, UBTD1, CACNA2D1, DUX4L50, REEP2, KIRREL1, CEACAMP9, SACS, RPL7AP28, P2RX6, NIPAL3, PIP5K1C, ADAMTS12, TCEAL7, PYGO1, SPRED3, ATP8B2, MAPK11,
TUSC3, IGDCC4, PKD2, TSHZ3, DCBLD2, DENND2A, PDE1C, GCNT1P2, SNPH, RP11-989E6.13, RGS20, CPT1C, RPL30P6, CSPG4, NACAD, ANGPT1, POPDC1, CDH13, ARMCX2, SVIL, NRP1, MAP4, SEMA7A, CBARP, DZIP1,
NFIX, COL1A2, GORAB, PCDHGA7, COL16A1, DACT3, C1orf216, SGIP1, NAV1, AK5, MTATP6P16, TMEM158, TNC, SEPTIN2, ANKRD52, FAM171A2, DIRAS1, ZNF454, PRDM8, PGM5P4, TCEAL2, NCDN, DGKI, PNMA8A, DRAM1,
CBX6, GAGE2E, RP11-134C1.1, AL022397.1, INSYN2B, RAI14, CST1, AXL, RTL8C, CCDC136, ARHGAP22, MAPK12, JCAD, CLIC4, CST2, EID1, HSFY5P, LCTL, RBM24, CHPF2, CLIP2, FRG2EP, TNFRSF11B, C8orf48, SPATA31A6,
PMPCAP1, USP46, SRPK2P1, GLIS1, CD44, ACTG1P23, CAVIN1, NUMBL, SH3RF3, HMGA2, PCDHB18P, TMEM184B, UGT2B24P, SGCB, UGT2B28, DUX4L33, HIPK4, KIAA0408, RPL18AP7, GPR176, OXTR, RBMY1B, FBXW8, DRP2, FHOD1
